Organism: Homo sapiens
Source: miEAA, GO Annotations indirect mature

microRNAs (564):
hsa-miR-32-3p hsa-miR-877-5p hsa-miR-4786-5p hsa-miR-449c-5p hsa-miR-642b-5p hsa-miR-199a-5p hsa-miR-4770 hsa-miR-34a-5p hsa-miR-29b-1-5p hsa-miR-6884-5p hsa-miR-6894-5p hsa-miR-549a-3p hsa-miR-657 hsa-miR-1297 hsa-miR-320b hsa-miR-4685-5p hsa-miR-147a hsa-miR-6724-5p hsa-miR-6838-5p hsa-miR-6869-5p hsa-miR-3116 hsa-miR-6811-5p hsa-miR-137-3p hsa-miR-6747-3p hsa-miR-3689d
hsa-miR-642a-5p hsa-miR-6779-5p hsa-miR-7153-3p hsa-miR-656-3p hsa-miR-6818-5p hsa-miR-208a-5p hsa-miR-511-3p hsa-miR-195-5p hsa-miR-487b-5p hsa-miR-30e-5p hsa-miR-548y hsa-miR-223-5p hsa-miR-8063 hsa-miR-584-5p hsa-miR-31-5p hsa-miR-215-5p hsa-miR-5689 hsa-miR-8082 hsa-miR-498-5p hsa-miR-676-5p hsa-miR-181a-5p hsa-miR-525-5p hsa-miR-3689a-3p hsa-miR-519b-3p hsa-miR-548aq-5p
hsa-miR-3126-5p hsa-miR-548au-3p hsa-miR-193b-3p hsa-miR-190a-3p hsa-miR-6127 hsa-miR-6795-5p hsa-miR-6878-5p hsa-miR-6718-5p hsa-miR-125b-5p hsa-miR-7160-5p hsa-miR-202-5p hsa-miR-106b-5p hsa-miR-338-3p hsa-miR-3924 hsa-miR-548ap-5p hsa-miR-1226-5p hsa-miR-4443 hsa-miR-6088 hsa-miR-4480 hsa-miR-559 hsa-miR-4471 hsa-miR-4271 hsa-miR-6752-5p hsa-miR-30b-5p hsa-miR-3127-3p
hsa-miR-3130-5p hsa-miR-335-5p hsa-miR-424-5p hsa-miR-4654 hsa-miR-4279 hsa-miR-383-3p hsa-miR-3941 hsa-miR-3194-5p hsa-miR-4672 hsa-miR-6887-5p hsa-miR-484 hsa-miR-192-5p hsa-miR-4716-3p hsa-miR-302f hsa-miR-515-5p hsa-miR-623 hsa-miR-3145-3p hsa-miR-6872-3p hsa-miR-1184 hsa-miR-143-3p hsa-miR-377-3p hsa-miR-593-3p hsa-miR-4710 hsa-miR-4747-5p hsa-miR-6844
hsa-miR-513c-5p hsa-miR-6794-3p hsa-miR-155-3p hsa-miR-8059 hsa-miR-7-5p hsa-miR-342-3p hsa-miR-6818-3p hsa-miR-671-5p hsa-miR-6770-5p hsa-miR-130b-3p hsa-miR-198 hsa-miR-183-5p hsa-miR-19b-3p hsa-miR-550b-2-5p hsa-miR-106a-5p hsa-miR-6792-5p hsa-miR-4667-3p hsa-miR-451b hsa-miR-1915-3p hsa-miR-4780 hsa-miR-500a-5p hsa-miR-574-5p hsa-miR-181b-3p hsa-miR-361-3p hsa-miR-6511b-3p
hsa-miR-4643 hsa-miR-4251 hsa-miR-1976 hsa-miR-30a-5p hsa-miR-937-3p hsa-miR-548a-5p hsa-miR-30d-5p hsa-miR-140-5p hsa-miR-4653-3p hsa-miR-5006-5p hsa-miR-6867-5p hsa-miR-92a-3p hsa-miR-320a-3p hsa-miR-374b-5p hsa-miR-548i hsa-miR-196a-5p hsa-miR-15a-5p hsa-miR-629-3p hsa-miR-20b-5p hsa-miR-101-3p hsa-miR-4510 hsa-miR-4728-5p hsa-miR-5695 hsa-miR-1229-3p hsa-miR-3691-3p
hsa-miR-26a-5p hsa-miR-519d-3p hsa-miR-4719 hsa-miR-548k hsa-miR-6506-5p hsa-miR-4722-3p hsa-miR-125a-3p hsa-miR-4797-5p hsa-miR-6134 hsa-miR-181b-2-3p hsa-miR-363-3p hsa-miR-548aj-5p hsa-miR-6832-3p hsa-miR-1294 hsa-miR-17-5p hsa-miR-655-3p hsa-miR-449a hsa-miR-507 hsa-miR-1205 hsa-miR-331-3p hsa-miR-19b-1-5p hsa-miR-4324 hsa-miR-625-5p hsa-miR-6747-5p hsa-miR-4662a-5p
hsa-miR-17-3p hsa-miR-6734-5p hsa-miR-132-3p hsa-miR-1178-3p hsa-miR-367-3p hsa-miR-1912-3p hsa-miR-188-5p hsa-miR-3646 hsa-miR-4722-5p hsa-miR-6511a-3p hsa-miR-6791-3p hsa-miR-103a-3p hsa-miR-6799-5p hsa-miR-452-3p hsa-miR-5011-5p hsa-miR-6849-3p hsa-miR-4482-5p hsa-miR-571 hsa-miR-3120-5p hsa-miR-562 hsa-miR-887-5p hsa-miR-519a-3p hsa-miR-633 hsa-miR-4503 hsa-miR-92b-3p
hsa-miR-548ad-5p hsa-miR-509-3-5p hsa-miR-1295b-5p hsa-miR-3177-5p hsa-miR-329-3p hsa-miR-6782-3p hsa-miR-7110-5p hsa-miR-5186 hsa-miR-192-3p hsa-miR-203b-5p hsa-miR-759 hsa-miR-204-5p hsa-miR-125a-5p hsa-miR-4680-5p hsa-miR-4745-5p hsa-miR-20a-5p hsa-miR-3913-5p hsa-miR-4418 hsa-miR-509-5p hsa-miR-6833-3p hsa-miR-140-3p hsa-miR-877-3p hsa-miR-758-5p hsa-miR-493-5p hsa-miR-4420
hsa-miR-548h-5p hsa-miR-6885-3p hsa-miR-6727-3p hsa-miR-541-5p hsa-miR-514b-5p hsa-miR-587 hsa-miR-3140-3p hsa-miR-6808-3p hsa-miR-29a-3p hsa-miR-1913 hsa-miR-4769-5p hsa-miR-4446-5p hsa-miR-369-3p hsa-miR-149-3p hsa-miR-6756-3p hsa-miR-8070 hsa-miR-495-5p hsa-miR-451a hsa-miR-7973 hsa-miR-6133 hsa-miR-6511b-5p hsa-miR-548au-5p hsa-miR-548s hsa-miR-153-5p hsa-miR-4478
hsa-miR-218-1-3p hsa-miR-548w hsa-miR-4452 hsa-miR-6859-3p hsa-miR-487a-5p hsa-miR-16-5p hsa-miR-548b-5p hsa-miR-6511a-5p hsa-miR-548o-5p hsa-miR-5089-5p hsa-miR-6875-3p hsa-miR-204-3p hsa-miR-1279 hsa-miR-548aw hsa-miR-4635 hsa-miR-4768-3p hsa-miR-148a-3p hsa-miR-6773-5p hsa-miR-6731-5p hsa-miR-567 hsa-miR-3529-3p hsa-miR-4725-3p hsa-miR-4309 hsa-miR-221-5p hsa-miR-3185
hsa-miR-519e-5p hsa-miR-3929 hsa-miR-3189-5p hsa-miR-6808-5p hsa-miR-6840-3p hsa-miR-4284 hsa-miR-203a-5p hsa-miR-1236-3p hsa-miR-4736 hsa-miR-486-5p hsa-miR-2276-5p hsa-miR-374a-5p hsa-miR-769-5p hsa-miR-599 hsa-miR-4717-3p hsa-miR-148b-3p hsa-miR-548am-5p hsa-miR-6890-3p hsa-miR-4683 hsa-miR-526b-3p hsa-miR-296-3p hsa-miR-1298-3p hsa-miR-218-2-3p hsa-miR-5571-5p hsa-miR-423-5p
hsa-miR-3713 hsa-miR-519d-5p hsa-miR-619-5p hsa-miR-6794-5p hsa-miR-6875-5p hsa-miR-466 hsa-miR-4460 hsa-miR-8064 hsa-miR-181c-5p hsa-miR-4287 hsa-miR-1202 hsa-miR-2682-5p hsa-miR-6888-3p hsa-miR-3606-5p hsa-miR-6785-5p hsa-miR-34c-5p hsa-miR-374c-5p hsa-miR-4524a-3p hsa-miR-6780b-3p hsa-miR-30b-3p hsa-miR-1301-3p hsa-miR-34b-5p hsa-miR-485-5p hsa-miR-7162-3p hsa-miR-6809-5p
hsa-miR-1277-5p hsa-miR-1910-3p hsa-miR-548av-5p hsa-miR-4666a-5p hsa-miR-30c-2-3p hsa-miR-8077 hsa-miR-455-3p hsa-miR-548d-5p hsa-miR-6780b-5p hsa-miR-134-5p hsa-miR-107 hsa-miR-1304-3p hsa-miR-3689b-3p hsa-miR-548f-5p hsa-miR-6513-5p hsa-miR-6842-5p hsa-miR-578 hsa-miR-5006-3p hsa-miR-548ay-5p hsa-miR-661 hsa-miR-4433a-3p hsa-miR-6515-5p hsa-miR-766-5p hsa-miR-650 hsa-miR-550a-5p
hsa-miR-6867-3p hsa-miR-4262 hsa-miR-4302 hsa-miR-4668-3p hsa-miR-4649-5p hsa-miR-6499-3p hsa-miR-297 hsa-miR-548as-5p hsa-miR-6130 hsa-miR-1271-3p hsa-miR-888-5p hsa-miR-765 hsa-miR-6514-5p hsa-miR-3192-5p hsa-miR-1468-3p hsa-miR-298 hsa-miR-216b-3p hsa-miR-5010-3p hsa-miR-8054 hsa-miR-15b-5p hsa-miR-4329 hsa-miR-122-5p hsa-miR-6771-3p hsa-miR-216b-5p hsa-miR-3667-3p
hsa-miR-615-3p hsa-miR-324-3p hsa-miR-5697 hsa-miR-4659a-3p hsa-miR-7106-5p hsa-miR-6728-5p hsa-miR-30c-1-3p hsa-miR-6892-3p hsa-miR-603 hsa-miR-8485 hsa-miR-4534 hsa-miR-4310 hsa-miR-744-3p hsa-miR-5692c hsa-miR-6873-3p hsa-miR-197-3p hsa-miR-6516-5p hsa-miR-4511 hsa-miR-5581-3p hsa-miR-544b hsa-miR-6866-3p hsa-miR-3160-5p hsa-miR-3689c hsa-miR-181b-5p hsa-miR-4455
hsa-miR-3650 hsa-miR-6780a-5p hsa-miR-143-5p hsa-miR-3128 hsa-miR-8085 hsa-let-7a-5p hsa-miR-409-5p hsa-miR-3158-5p hsa-miR-24-3p hsa-miR-943 hsa-miR-6895-3p hsa-miR-7843-3p hsa-miR-124-3p hsa-miR-548c-5p hsa-miR-3926 hsa-miR-4639-5p hsa-miR-6129 hsa-miR-199b-5p hsa-miR-548x-5p hsa-miR-383-5p hsa-miR-4713-5p hsa-miR-19a-3p hsa-miR-3612 hsa-miR-4469 hsa-miR-3665
hsa-miR-330-5p hsa-miR-4690-3p hsa-miR-545-3p hsa-miR-3198 hsa-miR-548ar-5p hsa-miR-337-3p hsa-miR-519c-3p hsa-miR-6851-5p hsa-miR-7854-3p hsa-miR-548l hsa-miR-4772-5p hsa-miR-6837-5p hsa-miR-504-3p hsa-miR-4433b-5p hsa-miR-3662 hsa-miR-4659b-3p hsa-miR-449b-5p hsa-miR-149-5p hsa-miR-8073 hsa-miR-7154-3p hsa-miR-6788-5p hsa-miR-4795-5p hsa-miR-32-5p hsa-miR-4726-3p hsa-miR-296-5p
hsa-miR-548ae-5p hsa-miR-5692b hsa-miR-5685 hsa-miR-665 hsa-miR-98-5p hsa-miR-4646-5p hsa-miR-7977 hsa-miR-4481 hsa-miR-152-3p hsa-miR-26b-5p hsa-miR-4465 hsa-miR-4313 hsa-miR-548ak hsa-miR-6864-3p hsa-miR-2113 hsa-miR-557 hsa-miR-4744 hsa-miR-497-5p hsa-miR-5187-5p hsa-miR-6729-5p hsa-miR-548ab hsa-miR-3122 hsa-miR-4708-5p hsa-let-7f-5p hsa-miR-6880-5p
hsa-miR-211-5p hsa-miR-5699-5p hsa-miR-208b-5p hsa-miR-4711-3p hsa-miR-4539 hsa-miR-186-5p hsa-miR-4724-5p hsa-miR-7110-3p hsa-miR-450a-1-3p hsa-miR-4314 hsa-miR-582-5p hsa-miR-497-3p hsa-miR-5196-5p hsa-miR-4423-3p hsa-miR-4768-5p hsa-miR-3972 hsa-miR-7106-3p hsa-miR-30c-5p hsa-miR-548bb-5p hsa-miR-520a-5p hsa-miR-3190-5p hsa-miR-4639-3p hsa-miR-6862-3p hsa-miR-873-5p hsa-miR-4660
hsa-miR-3944-5p hsa-miR-6734-3p hsa-miR-6834-5p hsa-miR-660-3p hsa-miR-362-3p hsa-miR-6883-5p hsa-miR-6764-5p hsa-miR-758-3p hsa-miR-8055 hsa-miR-4758-3p hsa-miR-4775 hsa-miR-127-5p hsa-miR-4663 hsa-miR-93-5p hsa-miR-6504-3p hsa-miR-4303 hsa-miR-4762-3p hsa-miR-10b-5p hsa-miR-4685-3p hsa-miR-3672 hsa-miR-940 hsa-miR-6845-3p hsa-miR-1285-5p hsa-miR-653-3p hsa-miR-4670-3p
hsa-miR-7113-3p hsa-miR-185-5p hsa-miR-487a-3p hsa-miR-4646-3p hsa-miR-1250-3p hsa-let-7c-5p hsa-miR-93-3p hsa-miR-6817-3p hsa-let-7e-5p hsa-miR-4755-5p hsa-miR-1273h-5p hsa-miR-5047 hsa-miR-7113-5p hsa-miR-6761-5p hsa-miR-548j-5p hsa-miR-129-5p hsa-miR-6829-3p hsa-miR-548g-5p hsa-miR-181d-5p hsa-miR-154-3p hsa-miR-550a-3-5p hsa-miR-1253 hsa-miR-500b-3p hsa-miR-1470 hsa-miR-25-3p
hsa-miR-4686 hsa-miR-581 hsa-miR-548c-3p hsa-miR-526b-5p hsa-miR-6784-3p hsa-miR-1537-3p hsa-miR-1200 hsa-miR-6893-5p hsa-miR-1827 hsa-miR-5187-3p hsa-miR-6760-5p hsa-miR-7157-5p hsa-miR-648 hsa-miR-4649-3p

microRNA set: protein palmitoylation (GO:0018345)
